Factor: IRF5 (interferon regulatory factor 5)
Species: Homo sapiens
Database: ChIP-Atlas target genes
Method: ChIP-seq peaks within 1 kb of the transcription start site, averaged over public experiments; at most 1,000 genes are listed

Genes ranked by mean peak score (1000):
RWDD1, COXFA4, CACTIN, HSPA9, C19orf48P, NUP85, TBCK, AIMP1, ZNF335, FARSB, POLR2E, SUPV3L1, SEC61B, ALG2, STAM, UPF2, RPS12, DDX39B, NPAS4, HADHB, HADHA, GOSR2, SLC35B1, PNO1, EXOSC5,
BCKDHA, PROSER1, NHLRC3, VDAC2, RBBP5, TSN, RPL35A, DRC9, NVL, XKR7, BLCAP, RPS27A, CLHC1, PES1, IQSEC3, ZRANB2, ZNF576, IRGQ, EFTUD2, DNAAF19, COX7A2L, VTI1B, ATP5MG, BAG6, PSMD1,
NME6, OSGEP, APEX1, SART3, ISCU, UFM1, LYRM4, FARS2, HTR5A, MAPKAPK5, POLR3F, DZANK1, ADK, SUDS3, CDK12, PAK1IP1, C6orf52, STAM2, ICE1, MRPS7, GGA3, CAPRIN1, PSMG2, CEP76, AP3M1,
TSNAX, IPO13, RPL21, NUP205, PSMD12, CPLX2, USP1, GOLGA5, SMC2, SLC25A11, RNF167, PDAP1, BUD31, SUCLG1, SELENOF, HS2ST1, RAB37, CELSR3, TMED1, L1CAM, DCTN1, OAZ3, MRPL9, GORAB, XPNPEP3,
ST13, SRD5A1, GLRA1, RABL2B, RPS29, LRR1, RPS11, ANKFY1, FRA10AC1, CDC5L, TAF9, RAD17, BARHL1, AK6, QRICH1, COMMD1, CCT4, RABGGTB, DENR, TMEM18, PPP4R3B, RPS23, ATP6AP1L, RXYLT1, ZNF383,
ERCC6L2, MTRNR2L2, SNAPC3, RANBP3, TTC8, PCBP1, RABL2A, HSPA1B, CNPY2, ANAPC7, RBKS, BABAM2, VCF1, MTNAP1, SF3B3, COG4, MAPK14, NCOA4, IREB2, CHGB, NAA38, CYB5D1, PRDX1, BTBD10, TM9SF1,
STXBP4, COX11, NCAPG, SNAP25, PAF1, RBSN, EPHA10, TMEM248, TUBGCP5, PI4KB, TMEM209, ARHGAP11A-SCG5, ARHGAP11A, MARCHF7, MAPK8IP2, MRTO4, EMC1, NOP14, GRK4, SKP1, RPL17-C18orf32, RPL17, REXO1, STYXL1, RPS10-NUDT3,
RPS10, TIPIN, RPL12, LRSAM1, ERGIC2, ZBED11, CYP51A1, UBE2D3, ARF3, CCDC92B, MRPS5, SEC11C, SUPT5H, RPS6, GTF3C4, DDX31, NTSR2, PTPN4, HES3, SKA3, MRPL57, LHFPL5, ASXL1, XPC, LSM3,
RPL7, RDH10, PTGES2, SC5D, ZNF687, STK36, RNF25, STRIP1, RFC5, PTPRS, UNC80, HPCA, SNX5, MGME1, LUC7L2, GDAP1L1, MTRNR2L8, SRRM3, SCRT1, SRCAP, SMG5, LOC730183, KCNK12, MAP2K2, CAND1,
MMP24, SRSF10, RPS19, HERC1, DPH6, MMS22L, TAOK1, AXDND1, MAP10, GCFC2, COASY, ATF7-NPFF, ATF7, C6orf89, DNAJC6, ATF2, RPS7, SST, SLC39A13, STX16, NCOA3, MICOS10-NBL1, MICOS10, SCRT2, CDIP1,
NPPB, CHD8, OGDHL, MRPS18C, HELQ, ZZZ3, KDM3A, ATP6V0A1, PMS2, AIMP2, ALKBH5, PAXBP1, NDUFA10, RPL10A, VDAC3, CDC73, EIF5, ZCWPW1, MEPCE, ZNF286A, PSMD5, PBLD, HNRNPH3, RBM15, RC3H2,
LEMD3, CFAP70, NOL11, NCLN, SLC7A6OS, PRMT7, GADD45GIP1, SPAG16, IKZF3, FUBP1, DNAJB4, USP14, RBM6, COQ9, CIAPIN1, ZNF219, EIF4A3, SLC12A5, GPBP1, AKAP11, DCTN2, DMXL1, SLC39A3, RNF130, SUGP1,
MAU2, CHRNB2, ANP32E, RBM28, STMN3, ODC1, INTS12, GSTCD, HEMK2, SEC22C, GPATCH3, AURKAIP1, ANK1, TIGD1, EIF4E2, PTPRN, CYB5R4, ZFC3H1, THAP2, SEZ6, PIK3R3, KATNA1, KIN, ATP5F1C, NOP16,
HIGD2A, NKTR, HDAC4, RMND5A, VWC2L, HSPA8, SEC62, PCNA, DARS1, WDR73, LTV1, RABGGTA, HECTD1, HMGA1, TMEM106B, RAD52, RBM26, POLDIP3, CEP83, H4C12, EPM2A, RAD50, WDR77, ATP5PB, DBR1,
SPDL1, TAS1R1, RPS15A, NOL9, HES6, SRSF11, NFYC, TTC23, LRRC28, AATF, GRM1, DDX1, CHRM4, VGF, RPS28, NDUFA7, UHRF2, THAP1, FASTKD2, ABCC6, DTD2, STK25, CMTR2, CCT8, PMS1,
PGBD5, ORMDL1, SPRTN, EXOC8, CHGA, PHF12, NAA35, MPC2, DCAF6, TMEM237, HBQ1, LRRC59, PUF60, ENOSF1, SMARCA5, DNAJC11, CHAF1A, KLF11, ZNG1E, LMAN2, AGA, VMAC, PMVK, NDUFA11, MED1,
WTAP, SOD2, ANKRD36, INKA2, RPN1, CCNC, SVOP, ANKRD36C, AHCTF1, AKAIN1, RPL7A, MED22, SEPTIN7, RSPH3, RPL31, NOC3L, PET117, MAD1L1, KAT14, CEP350, EVI5, CLVS1, SLBP, SAXO1, RRAGA,
RAB4B, ZBTB45, SCAMP5, SMNDC1, REX1BD, MATR3, RRP1B, HSF2BP, MFF, LRRC40, ZNF850, YIPF3, RFC1, POLR1C, ZNF397, PDE4C, ACTR10, TTC32, HSPA4, POP7, SRP19, NHLRC1, ATP5F1E, SAYSD1, CEP295,
FAM135A, TPH2, UBE2Q1, TMCO1, GTF3C3, SLC25A10, SLC12A2, HDAC2, RPL27A, FITM2, PUM2, NRL, DCAF11, NSFL1C, DHRS4L2, CCNL1, EIF4ENIF1, ACAD9, NAA20, NSUN3, DHFR2, N4BP2, CERS6, STT3B, GORASP2,
VPS50, SEC14L1, HEPACAM2, GRM2, TRIP4, LUC7L, DOHH, POLR2J3, SMARCAL1, PHF3, FMNL3, E2F6, NUF2, MED23, GTF3A, FAAH, MFSD8, ABHD18, PDE1C, RAB33B, PRKDC, MCM4, SCFD1, MARCHF4, GRWD1,
CEP192, ZCCHC7, PLEKHM3, BICDL1, SLC25A21, RASA1, KIAA1191, ASH2L, THNSL1, PTDSS1, MTERF3, RELCH, PIGN, DDX20, ZFYVE27, SEZ6L2, ASPHD1, HSPH1, WASHC2C, MAK16, IPO4, RPL26, KBTBD6, TMX3, NEURL2,
INTS13, FGFR1OP2, CTSA, CNPY3, CCDC102B, RUNDC3A, SPOP, AKAP10, SMG7, ARL6IP1, XRN2, SMIM10L1, PRH1-TAS2R14, GMCL1, KPNB1, SIPA1L1, IMP3, HEATR5A, FAM227B, DTWD1, NME1-NME2, NME1, ZFP91, LPXN, DIABLO,
STRADA, BCL7C, TMEM242, TINF2, SCGN, HSPE1-MOB4, HSPE1, HSPD1, ACTL6B, UTP11, NANP, RPGRIP1L, FTO, EBAG9, SHPRH, CRH, BCL7B, ANKRD13C, DUS2, DDX28, TRIM44, RAB5IF, FSIP1, CCDC77, PHLDA1,
PLD6, NDUFAF5, MRPL40, HIRA, ESF1, ENO1, PDE12, SNRPB, SCG3, C14orf119, ACIN1, PSMF1, ZNF84, TMEM186, PMM2, EFCAB13, MAP3K7, CTNNB1, WDR89, MC1R, MRPL21, IGHMBP2, ATIC, SAR1B, MIA2,
CHURC1-FNTB, CHURC1, WDR27, RAMAC, C6orf120, RBM45, H4C11, ANO10, ABHD5, FAN1, CKLF-CMTM1, CKLF, WASHC1, WDR35, NOL7, AARS2, RPS15, CCNT1, EFHC1, ATP6V1B2, ARFGAP3, AKAP1, TOB1, MOB4, DYNC2I2,
CLCN7, PEX3, NSUN5, KIAA1586, EXD1, CHP1, ATP7B, ALG11, ADAT2, COPB2, ZNG1C, WDR36, KCNH6, GOT2, AGPS, NAGK, LOC112694756, CMTR1, RANBP2, ZNF337, SLC35A3, KCNH4, TMEM245, DUS1L, PFN2,
OPRM1, ABI1, YOD1, RBM18, MRRF, LZTR1, CCDC88A, SF3A2, PLEKHJ1, GDI2, TOP3B, THADA, ASCC3, SLC25A13, SF3B6, GRIA2, FAM228B, EIF3B, TTPAL, TSEN54, CASKIN2, CTR9, NFAT5, GAN, CAT,
DYNLT2, MRPL58, LRRC37A3, ERMARD, AP3B2, FOXJ3, SHQ1, NBPF1, AIP, SPATA4, OSBPL8, MRPL3, CDCA7, USP54, ZFR, TMEM181, SSBP1, RAD54L2, HNRNPUL1, THAP7, COPS6, XKR9, NUCLEOLIN, LACTB2, POLE4,
TBC1D13, PCK2, ZNF346, TOMM22, PGRMC2, KANSL3, EIF2S2, HAPSTR1, ANAPC11, ALYREF, PHF1, VPS16, SCAND1, PRMT5, PCED1A, WDR6, RNASEH1, SYP, DNTTIP2, CNPPD1, LAMP1, PIGF, CRIPT, VRK2, STX18,
SPAG4, TOMM5, CFDP1, C1orf74, PYURF, PIGY, HERC3, DHDDS, TRDMT1, AP3S2, TCFL5, SPHK1, POLR3E, EIF2B3, HLCS, BZW1, TACO1, DPY19L4, AAR2, MMAA, HASPIN, CCDC83, RPL23A, PDP2, TGOLN2,
MAPK8, ITPRID2, LMCD1, ZNF721, RTEL1, RBL1, PIGG, TCAIM, PEDS1-UBE2V1, PEDS1, GATAD2A, CPQ, RPL36AL, MGAT2, HS3ST2, CAMK2D, ZNF317, SCAF11, PYGB, MRPL44, LOC100287896, LIPT2, FUS, CPNE4, CNTRL,
CDK5RAP1, C5, SPATC1L, POLR2C, ATP5MC3, MRTFB, LATS1, CALM1, XYLB, TEFM, PSMA1, PDE3B, MED31, C17orf100, TTLL4, ZNF546, JOSD2, PM20D2, PAAF1, COA4, SNRPB2, SMAD2, METTL9, HHIPL1, COPS7B,
CCDC85C, CC2D1A, BRME1, SRSF6, FAM133B, TASOR, DNAH14, DDX56, ROMO1, NFS1, CASC3, CACYBP, ZFP1, TARS3, SRSF2, PRKRA, PJVK, MFSD11, ABCA3, ZNF783, THOC3, SLC39A7, RXRB, LDHA, G2E3,
BRMS1L, ZNF165, USPL1, RTTN, KIF16B, HMGB1, MED4, CISD2, C19orf53, AKAP9, UCKL1, FAM177A1, CDC16, C10orf88, ZNF292, SIRT1, RNPC3, ATXN2L, STAT3, SNAP47, JMJD4, GPR6, EEF2K, CCDC97, THUMPD2,
PTPDC1, PSMD3, G6PC3, MTG1, IFT74, USP4, SMPD3, PSMD7, OSTM1, DNAJC27, TTC4, NUBP1, RRP9, RPAP3, PARP3, GOPC, VAPB, HDDC2, PDE7A, ZFPM1, FAM120B, PNN, XKR4, COPS8, ZSCAN30,
R3HDM4, MLLT1, LSM2, USP31, TSPAN10, PCIF1, NPLOC4, MEX3D, DHRS4, TSFM, SLC35F5, MBIP, IDH3B, DRC4, WDR74, ERCC4, CISD1, SRRT, NPRL2, MTX2, KIAA1958, CYB561D2, HSDL2-AS1, USP37, MRPL39,
EDEM2, CNOT9, STX6, RNF227, MTF2, GMPPA, PTP4A2, NAE1, LRP6, HNRNPF, FAAP20, AGL, RAD9A, GGA2, XTBD1, PDHX, NRSN1, APIP, ACSL3, TIMM17A, LDAH, FGFBP3, TENT4A, H3-3B, FANCL,
AGGF1, VIPAS39, GTF2H2C, GID8, DIDO1, AHSA1, ZNF280D, XPO5, RCBTB2, POLH, COCH, USP40, SRSF1, SETD6, MVD, EAPP, ACTR5, DCPS, ACSL6, TBCD, NREP, MTHFD2, LACC1, DCP1A, CCDC122,
ZNF770, TARDBP, RRN3, NABP1, MTIF2, LCLAT1, DDX18, AGK, GTF2H2, CWC25, COG7, USP30, MTHFD1L, SNF8, PPP1R3C, FAM76A, AGBL3, WFDC3, UCHL5, RPIA, RO60, PRDM10, MRS2, DNTTIP1, MSH6,
ZGPAT, TNFRSF21, TMEM230, RBM12, CPNE1, ARFRP1, DMXL2, ACAT2, TUBGCP3, TIGD6, SFT2D3, RNF187, PCMTD2, HMGXB3, ETFA, IDE, CSE1L, CPPED1, SLC25A36, PRDX4, PKP4, NUP62, NHEJ1, IL4I1, H4C15
